Organism: Homo sapiens
Source: miEAA, miRTarBase mature

microRNAs (70):
hsa-miR-10a-5p hsa-miR-10b-5p hsa-miR-1233-5p hsa-miR-1273h-5p hsa-miR-1285-3p hsa-miR-196a-3p hsa-miR-30b-3p hsa-miR-30c-1-3p hsa-miR-30c-2-3p hsa-miR-3187-5p hsa-miR-339-5p hsa-miR-342-5p hsa-miR-3613-3p hsa-miR-3663-5p hsa-miR-3667-5p hsa-miR-3689a-3p hsa-miR-3689b-3p hsa-miR-3689c hsa-miR-371a-5p hsa-miR-371b-5p hsa-miR-372-5p hsa-miR-373-5p hsa-miR-378a-5p hsa-miR-3934-5p hsa-miR-4421
hsa-miR-4505 hsa-miR-451b hsa-miR-4651 hsa-miR-4664-5p hsa-miR-4696 hsa-miR-4725-5p hsa-miR-485-5p hsa-miR-508-5p hsa-miR-5189-5p hsa-miR-5699-3p hsa-miR-5787 hsa-miR-608 hsa-miR-612 hsa-miR-616-5p hsa-miR-640 hsa-miR-6501-3p hsa-miR-6512-3p hsa-miR-6720-5p hsa-miR-6737-5p hsa-miR-6747-5p hsa-miR-6756-5p hsa-miR-6766-5p hsa-miR-6778-5p hsa-miR-6779-5p hsa-miR-6780a-5p
hsa-miR-6788-5p hsa-miR-6790-3p hsa-miR-6799-5p hsa-miR-6812-5p hsa-miR-6819-5p hsa-miR-6821-3p hsa-miR-6843-3p hsa-miR-6848-3p hsa-miR-6849-3p hsa-miR-6860 hsa-miR-6884-5p hsa-miR-6894-5p hsa-miR-7106-5p hsa-miR-7155-5p hsa-miR-764 hsa-miR-766-3p hsa-miR-7703 hsa-miR-887-5p hsa-miR-890 hsa-miR-939-3p

microRNA set: KLHDC8A
